Organism: Rattus norvegicus
Source: Alliance of Genome Resources disease annotations
Evidence codes: IEA electronic annotation

Associated genes (1):
- Cacna1s (calcium voltage-gated channel subunit alpha1 S): implicated via orthology, IEA based on CACNA1S (Hsa)

Disease: congenital myopathy 18
A congenital myopathy that is characterized by the onset of symptoms of muscle weakness in early childhood, including in utero and infancy and that has material basis in compound heterozygous or heterozygous mutation in the CACNA1S gene on chromosome 1q32.
Identifier: DOID:0081350
Synonyms: CMYO18; CMYP18; congenital myopathy 18 due to dihydropyridine receptor defect; congenital myopathy due to dihydropyridine receptor defect; DHPR CONGENITAL MYOPATHY; DHPRM
Parent terms: is a autosomal dominant disease; is a autosomal recessive disease; is a congenital myopathy
